ureter morphogenesis (GO:0072197)
Homo sapiens, miEAA, GO Annotations indirect mature

microRNAs (1):
- hsa-miR-615-3p
